Organism: Homo sapiens
Source: miEAA, miRTarBase mature

microRNAs (1):
hsa-miR-335-5p

microRNA set: SH2D6
